Organism: Homo sapiens
Source: Enrichr library Jensen COMPARTMENTS
Set type: proteins located in a subcellular compartment
Resource: http://compartments.jensenlab.org/

Genes (12):
DKC1, HSA-MIR-140-5P, HSA-MIR-151A-3P, HSA-MIR-215-5P, HSA-MIR-605-5P, HSA-MIR-664A-3P, JAG1, NHP2, NOP10, RPL7A, SECISBP2, SNU13

Set: Box H/ACA snoRNP complex
